PMC4557935-pone.0137461.s002.xlsx-Targets Of Down-Regulated miRNA-Unnamed 2
Homo sapiens, Enrichr library Rummagene signatures

Study: PMC4557935
Set type: gene sets mined from supplementary tables of open-access papers
Resource: https://rummagene.com/

Labelled down (28):
HSP90AA4P SLC25A3 IGF2R RUNX1 BECN1 WSB1 TSPAN3 SUMO3 BICD2 GSPT1 ATP1B1 HSP90AA1 EIF5 PTP4A1 UBE2D3 ACSL4 PNRC1 EMP1 MAP3K8 VPS4B BEX3 KPNA1 MAPK6 IDH2 DEDD
PPP3R1 NR3C1 CRELD2
